# cell cycle progression through the G2/M phase transition: delayed

Organism: Saccharomyces cerevisiae S288C
Source: Saccharomyces Genome Database phenotype annotations

Progression of cells from G2 phase to M phase of the mitotic cell cycle.

Genes whose perturbation gives this phenotype (28):
- ASR1 (ubiquitin-protein ligase ASR1): overexpression, classical genetics PMID:25646695
- CDC4 (SCF ubiquitin ligase complex subunit CDC4): conditional, classical genetics, elevated temperature (37°C) | hydroxyurea block release, 60 - 150 min delay; many cells had a short mitotic spindle at 60 min., and by 150 min. half were arr PMID:10409741
- CTF19 (Ctf19p): null, classical genetics, accumulation of large budded uninucleate cells with the nucleus at or near the neck PMID:10189365
- EAF1 (Eaf1p): null, classical genetics PMID:18212047; null, homozygous diploid, large-scale survey, cells accumulate with 2C DNA content (HTP flow cytometry) indicative of a G2/M phase delay PMID:19033152
- ECM9 (Ecm9p): null, classical genetics, YPD | sorbitol (0.5M) PMID:39415825
- ELM1 (serine/threonine protein kinase ELM1): null, classical genetics PMID:10234786; overexpression, classical genetics PMID:10234786
- FKH1 (forkhead family transcription factor FKH1): null, homozygous diploid, large-scale survey, cells accumulate with 2C DNA content (HTP flow cytometry) indicative of a G2/M phase delay PMID:19033152
- FKH2 (forkhead family transcription factor FKH2): null, homozygous diploid, large-scale survey, cells accumulate with 2C DNA content (HTP flow cytometry) indicative of a G2/M phase delay PMID:19033152
- HCM1 (Hcm1p): null, homozygous diploid, large-scale survey, cells accumulate with 2C DNA content (HTP flow cytometry) indicative of a G2/M phase delay PMID:19033152
- MGA2 (Mga2p): null, homozygous diploid, large-scale survey, cells accumulate with 2C DNA content (HTP flow cytometry) indicative of a G2/M phase delay PMID:19033152
- MOT3 (Mot3p): null, homozygous diploid, large-scale survey, cells accumulate with 2C DNA content (HTP flow cytometry) indicative of a G2/M phase delay PMID:19033152
- MSI1 (Msi1p): null, homozygous diploid, large-scale survey, cells accumulate with 2C DNA content (HTP flow cytometry) indicative of a G2/M phase delay PMID:19033152
- PLC1 (phosphatidylinositol phospholipase C): null, classical genetics, large-budded cells with single nuclei and 2N DNA content increased relative to wt PMID:10779349
- RMI1 (Rmi1p): null, classical genetics PMID:17571075; conditional, classical genetics, elevated temperature (35°C) PMID:21343337
- RPN4 (stress-regulated transcription factor RPN4): null, homozygous diploid, large-scale survey, cells accumulate with 2C DNA content (HTP flow cytometry) indicative of a G2/M phase delay PMID:19033152
- RTT101 (cullin RTT101): null, classical genetics PMID:16631586
- SFG1 (Sfg1p): overexpression, classical genetics, cells accumulate with 2C DNA content (flow cytometry) indicative of a G2/M phase delay PMID:19033152
- SIC1 (cyclin-dependent protein serine/threonine kinase inhibiting protein SIC1): null, homozygous diploid, reduction in the proportion of cells of G1 phase cells with a 2C DNA content (9% vs 33% in wt), and  PMID:8164683
- SIN3 (transcriptional regulator SIN3): null, homozygous diploid, large-scale survey, cells accumulate with 2C DNA content (HTP flow cytometry) indicative of a G2/M phase delay PMID:19033152
- SPT10 (Spt10p): null, homozygous diploid, large-scale survey, cells accumulate with 2C DNA content (HTP flow cytometry) indicative of a G2/M phase delay PMID:19033152
- SUM1 (Sum1p): null, homozygous diploid, large-scale survey, cells accumulate with 2C DNA content (HTP flow cytometry) indicative of a G2/M phase delay PMID:19033152
- SWI4 (SBF complex DNA-binding subunit SWI4): null, homozygous diploid, large-scale survey, cells accumulate with 2C DNA content (HTP flow cytometry) indicative of a G2/M phase delay PMID:19033152
- SWI6 (transcriptional regulator SWI6): null, homozygous diploid, large-scale survey, cells accumulate with 2C DNA content (HTP flow cytometry) indicative of a G2/M phase delay PMID:19033152
- TEL1 (DNA-binding protein kinase TEL1): overexpression, classical genetics, alpha-factor block release, prolonged but transient arrest; cells resume nuclear division, budding and DNA replication after 12- PMID:11707419; overexpression, classical genetics, nocodazole block release, prolonged but transient delay; cells resume nuclear division, budding and DNA replication after 12-1 PMID:11707419
- TOP2 (DNA topoisomerase 2): reduction of function, classical genetics, elevated temperature (32°C), G2/M delay manifested as cells with large buds and short G2 spindles; >300% that of the wild-type G2 PMID:16651657
- WHI5 (transcriptional repressor WHI5): null, homozygous diploid, large-scale survey, cells accumulate with 2C DNA content (HTP flow cytometry) indicative of a G2/M phase delay PMID:19033152
- YBP2 (Ybp2p): null, classical genetics PMID:18286174
- YPI1 (type 1 protein phosphatase-activating protein YPI1): repressible, classical genetics, increase in population of budded cells with 2C DNA content; cells display large buds and short spind PMID:18172024

Further genes annotated to more specific terms (1):
- SLX5 (SUMO-targeted ubiquitin ligase complex subunit SLX5)

Child terms with annotated genes: cell cycle progression through the G2/M phase transition: delayed (methyl methanesulfonate) (1)
